Chilblains
Homo sapiens, Rat Genome Database disease ontology annotations

Recurrent localized itching, swelling and painful erythema on the fingers, toes or ears, produced by exposure to cold.

Identifier: DOID:9004248
Synonyms: Chilblain; Idiopathic Perniosis; Pernio; Pernios; Pernioses; Perniosis
Parent terms: is a Frostbite
Child terms with annotated genes: Chilblain Lupus 2 (1); Chilblain Lupus 1 (3)
Evidence codes: IAGP association of genotype and phenotype

Genes annotated directly (2):
- RNASEH2B (ribonuclease H2 subunit B): IAGP from ClinVar PMID:16845400
- SAMHD1 (SAM and HD domain containing deoxynucleoside triphosphate triphosphohydrolase 1): IAGP from ClinVar

Further genes annotated to more specific terms (2):
STING1, TREX1
